Organism: Homo sapiens
Source: Human Phenotype Ontology gene annotations

Genes with this phenotype in their diseases (5):
- CIDEC (cell death inducing DFFA like effector c): CIDEC-related familial partial lipodystrophy (ORPHA:435651, very frequent)
- LIPE (lipase E, hormone sensitive type): LIPE-related familial partial lipodystrophy (ORPHA:435660, very frequent)
- NOTCH3 (notch receptor 3): familial partial lipodystrophy type 1 (OMIM:608600)
- PLIN1 (perilipin 1): PLIN1-related familial partial lipodystrophy (ORPHA:280356, very frequent)
- PPARG (peroxisome proliferator activated receptor gamma): PPARG-related familial partial lipodystrophy (OMIM:604367)

Phenotype: Loss of gluteal subcutaneous adipose tissue
Loss (reduction of previously present) of subcutaneous adipose tissue in the gluteal region.
Identifier: HP:0009017
Synonyms: Loss of fat tissue below the skin in gluts
Parent terms: is a Adipose tissue loss
